Organism: Rattus norvegicus
Source: Gene Ontology annotations
Aspect: molecular function
Evidence codes: IEA electronic annotation; ISO sequence orthology; ISS sequence or structural similarity

Genes annotated directly (4):
- Atat1 (alpha tubulin acetyltransferase 1): enables, ISS; ISO
- Ep300 (EP300 lysine acetyltransferase): enables, ISO
- Esco2 (establishment of sister chromatid cohesion N-acetyltransferase 2): enables, ISO
- Kat2b (lysine acetyltransferase 2B): enables, IEA; ISO

GO term: L-lysine N6-acetyltransferase activity, acting on acetyl phosphate as donor
Catalysis of the reaction: acetyl phosphate + L-lysine = phosphate + N6-acetyl-L-lysine.
Identifier: GO:0004468
Synonyms: lysine acetyltransferase activity; lysine N-acetyltransferase activity, acting on acetyl phosphate as donor
Parent terms: is a L-amino-acid N-acetyltransferase activity
